Compound: PD081418
Species: Homo sapiens
Database: Probes & Drugs

Targets (4):
- PRKACA (protein kinase cAMP-activated catalytic subunit alpha): biochemical pActivity 6.56
- AKT1 (AKT serine/threonine kinase 1): biochemical pActivity 8.21
- PRKACG (protein kinase cAMP-activated catalytic subunit gamma): biochemical pActivity 6.56
- PRKACB (protein kinase cAMP-activated catalytic subunit beta): biochemical pActivity 6.56
